Organism: Homo sapiens
Source: Harmonizome dataset GO Molecular Function Annotations 2025
Set type: molecular function
Association: gene-molecular function associations from curated gene annotations
Measurement: association by literature curation

Genes (12):
- SLC66A1 (solute carrier family 66 member 1)
- SLC25A15 (solute carrier family 25 member 15)
- SLC22A2 (solute carrier family 22 member 2)
- SLC25A2 (solute carrier family 25 member 2)
- SLC25A29 (solute carrier family 25 member 29)
- SLC7A1 (solute carrier family 7 member 1)
- SLC47A1 (solute carrier family 47 member 1)
- SLC7A2 (solute carrier family 7 member 2)
- SLC38A9 (solute carrier family 38 member 9)
- SLC7A7 (solute carrier family 7 member 7)
- SLC7A6 (solute carrier family 7 member 6)
- SLC7A3 (solute carrier family 7 member 3)

Gene list: L-arginine transmembrane transporter activity
Catalysis of the stereospecific transfer of L-arginine, 2-amino-5-guanidinopentanoic acid, across a biological membrane. (Gene Ontology, GO_0061459)
Link: http://amigo.geneontology.org/amigo/term/GO:0061459
